Relations of Saccharomyces cerevisiae NIP7 in curated interaction databases, through Pathway Commons

NIP7 interacts with BMS1 (IntAct) [PMID 16429126]; CCT2 (IntAct) [PMID 19536198]; HAS1 (IntAct/BioGRID) [PMID 16429126, 16554755]; LSG1 (IntAct) [PMID 16429126]; MDN1 (IntAct) [PMID 16429126]; MRT4 (IntAct) [PMID 16429126]; NAB2 (BioGRID) [PMID 19840948]; NMD3 (IntAct) [PMID 16429126]; NOB1 (IntAct) [PMID 16554755]; NOC4 (BioGRID) [PMID 29361028]; NOP2 (IntAct/BioGRID) [PMID 11805826, 11805837, 16429126, 16554755, 22735702]; NOP53 (BioGRID) [PMID 16128814]; NSA2 (IntAct/BioGRID) [PMID 16429126, 18467557]; PUS7 (IntAct) [PMID 16554755]; PWP1 (IntAct) [PMID 16429126]; RPF1 (IntAct) [PMID 16429126]; RPF2 (IntAct/BioGRID) [PMID 11805826, 16429126, 21926967, 22893726, 23788678, 24636992 and 1 more]; RPL13A (IntAct) [PMID 16429126]; RPL18A (IntAct) [PMID 16429126]; RPL23A (IntAct/BioGRID) [PMID 16429126]; RPL27A (IntAct/BioGRID) [PMID 16429126]; RPL28 (IntAct) [PMID 16429126]; RPL3 (IntAct) [PMID 16429126]; RPL30 (IntAct) [PMID 16429126]; RPL35A (IntAct) [PMID 16429126].
NIP7 interacts with RPL36A (IntAct) [PMID 16429126]; RPL38 (IntAct) [PMID 16429126]; RPL5 (IntAct/BioGRID) [PMID 16429126]; RPL7A (IntAct) [PMID 16429126]; RRP1 (IntAct/BioGRID) [PMID 15100437, 16429126]; RRP12 (IntAct) [PMID 16429126]; RRS1 (IntAct) [PMID 16429126]; SLF1 (BioGRID) [PMID 22271760]; SSA1 (IntAct) [PMID 19536198]; SSA2 (IntAct) [PMID 19536198]; TYW1 (IntAct) [PMID 16429126]; URB1 (IntAct/BioGRID) [PMID 15226434, 16429126]; URB2 (IntAct) [PMID 16429126]; UTP20 (IntAct) [PMID 16429126].